Fxop2_olfm3 neuron, Striatal
Mus musculus, singleCellBase

Papers: Cell Type-Specific Transcriptomics Reveals that Mutant Huntingtin Leads to Mitochondrial RNA Release and Neuronal Innate Immune Activation
Tissue: Striatal

Markers, PMID 32681824 (2):
- Fxop2
- Olfm3 (olfactomedin 3)
